Organism: Homo sapiens
Source: Harmonizome dataset CCLE Cell Line Proteomics
Set type: cell line
Association: gene-cell line associations by differential expression of genes across cell lines
Measurement: protein expression by mass spectrometry

Genes (295):
TARBP2, SSH3, NMT2, APOBEC3B, HSPBAP1, PALM3, KRT15, ARVCF, DNM1, MEGF9, COL17A1, MED13L, EPHX2, CCDC92, C17orf75, MYADM, GMPPB, FTL, ALG14, TRAPPC1, FRMD8, GLMP, RIN2, CHML, CASP4,
PSMF1, BSDC1, FAM89B, PRMT6, FECH, RRN3, GPRC5C, SPINT1, TAF9B, ZSCAN26, ZWINT, DNAJB4, UBAP2, KDM1B, GPX7, PDRG1, PIGH, GATAD2B, COPS7A, DPH1, STEEP1, ADAM15, ACLY, FCGRT, POLR1A,
RIN1, SUV39H1, ALKBH2, VCAN, SLC6A6, TNFRSF12A, RFC1, FOSL2, USP11, SP2, POLR3H, FIZ1, RFX2, EIF2B4, LAMTOR2, ROR2, TMEM258, MAP3K11, PIN1, CAD, BORCS8, ALDH18A1, FLOT2, ZDHHC21, GALNT2,
SUPT7L, WDR44, NSFL1C, SEC61A1, ZNF638, MTHFD2L, NPNT, SRP72, LEPROT, NDUFA10, LPP, KMT2C, CHN1, SLC35F2, MAVS, EIF2B5, FAM234B, PACSIN3, OSMR, BCL2L15, SLC9A1, APOBR, ADNP, APEH, IPO13,
TRIP11, MSL1, TPRG1L, EPHX1, TRMT61A, GRAMD2B, CHAF1B, NOL3, ADAR, ICAM5, G3BP2, POP1, NOCT, SLC25A1, TMEM126A, PHYKPL, ANXA13, ATP5F1B, NDUFV2, NCAPD2, C1orf226, EPN2, PSMC3IP, DCUN1D2, RGP1,
KCNN4, MANSC1, LRATD1, C1orf35, ANAPC2, TRIQK, ANAPC7, USP51, BAK1, PI4KB, UGT1A6, PIP4K2C, ERI3, SLC35A3, RPP21, ANP32A, DNAJC14, LSM14B, ESYT2, EXOC3L4, ZNF3, SDHA, PORCN, SOX4, POLR1E,
MITD1, FOXP4, SMC6, DVL3, KNTC1, SLC11A2, SACS, ASCC2, RPL30, TMCC2, TOMM40, RPLP1, EPS8L1, UBE2Z, HEMK2, ACSM3, SYTL2, PAFAH2, MTHFSD, BRAT1, LYSMD1, FAM50A, WBP11, ARL6, ICE1,
DDR2, CRABP1, TARS2, MTCL1, PCDH1, ZNF668, SLPI, NBR1, PPM1G, CAVIN2, HOGA1, AARSD1, PYCR2, AJUBA, DLG5, RPS9, NCS1, RBM26, TXN, OLA1, IST1, C2orf76, KCTD12, DICER1, MFN1,
TAF4, CAMSAP1, RPS6KB2, ARL3, CEP152, PSMA1, AP3D1, SEMA4D, KRT73, NFYB, RBPMS2, CLPX, RPP30, ITIH4, LIG1, ADGRG6, PSMD14, RTN4, SNX1, ACTR2, RAVER1, APLF, BOLA2, RPAIN, ACSS2,
DLG3, SH3RF1, DAB2, CHRAC1, EIF4G2, MTFR2, DBNL, PSMA3, HDDC2, KAT5, APOBEC3C, TMEM68, ALDH3B1, HMGB1, PTPMT1, LRRFIP1, SRRM1, GSE1, GMIP, GALNT5, PXN, PCGF1, RAN, MTERF4, HMG20B,
CCDC106, SIPA1L2, MAP7D3, RFXANK, SIPA1, KCNK1, NACA4P, HECTD4, CPLX2, CTNND1, EPCAM, MED19, TMEM43, MAP3K5, HAUS4, CIAO1, PPME1, BIN1, IDH3B, MAN2C1, HIVEP2, TCF3, NCLN, SNAPC3, RPL31,
NDUFV3, MEPCE, KITLG, TBC1D2B, GGPS1, FBXO4, GLMN, CEP20, DYNC2H1, CHCHD4, EFEMP1, TDP1, NGFR, TRMT10C, TNKS, H2BC11, TPP1, COXFA4L3, GABPA, ZBED4

Set: SKMEL28_SKIN
Cutaneous Melanoma cell line (Cancer Cell Line Encyclopedia)
Link: https://depmap.org/portal/cell_line/SKMEL28_SKIN
